Gene list: CCLFPEDS0008T
Species: Homo sapiens
Database: Harmonizome dataset DepMap CRISPR Gene Dependency
Description: Epithelioid Sarcoma cell line (Cancer Dependency Map)
Link: https://depmap.org/portal/cell_line/ACH-001433
Set type: cell line
Association: gene-cell line associations by sensitivity of cell line to gene knockdown
Measurement: relative cell proliferation

Genes (314):
OR51I1, TRPC3, SLC46A2, ASB15, ZNF443, EIF4G3, OR2D2, SPINK2, MGRN1, TMC4, KNOP1, OR52E2, ASF1B, DEF6, RHOXF1, ATRN, C1orf94, SRL, GFRA4, FAM47E, TRIM67, MARK4, SEMA3G, FAM241A, MFSD6L,
SPSB2, LYSMD4, GABRA4, TULP4, KLHL29, TMEM138, DIPK1C, GLYATL2, OPRD1, ZC3H7B, ANKRD35, OTUB2, RBAK, FGD1, TRIM69, MPG, SPARC, RTP4, ZNF34, NHLH1, RECQL, TMEM89, ZNF202, KLHL33, UGT1A3,
CNDP1, CRYZL1, SEC22C, EML3, IDE, MAP7, LCA5L, FOXN3, TFR2, HAGHL, ADAMTS2, OVOL1, UCN3, MYL9, ZNF44, WDR86, SCN11A, CGA, FOXL2, FOXK2, THEM5, SLC41A3, OTOG, DEFB114, MAGEB4,
IL1RAPL2, MARCHF11, MAF1, SLC43A3, GIPC1, ASGR1, F12, FAM171A2, TBX18, MPO, CHRNA1, TPCN2, KLHL10, AP5Z1, BAG4, TSSK2, SRSF9, ENPP1, PTCRA, APOL5, CTRB1, CSRP2, SYNJ2, PCDHGA3, OR8B2,
CCL20, HYCC1, VASN, GIMAP5, ZNF577, TOMM6, TTC36, ADGRB3, SLC13A2, SLC51B, GDF15, RAB3IL1, TSPAN16, TYROBP, KDM4B, BMP8B, TMUB2, COL11A1, LINGO3, CXCR2, CALD1, CSGALNACT2, TUBA8, NT5C3B, BEST1,
OCM, KCNA7, MLNR, ATG12, SLC35D3, XKRX, USP42, TMEM88, TUBB3, PCSK7, OR9Q2, PNMA2, MACROD2, HOXB6, APBB1, SMARCC2, OR13J1, CD164L2, ITIH3, NTN1, NHERF2, TLR3, CILK1, MYL6B, CFAP206,
LYZL4, MLPH, PKNOX1, SLCO4C1, MED12L, CFP, NEK1, TMEM92, HSD11B1, ADAD2, SPTLC2, PRM1, SLC7A4, TTLL6, OR51F2, ILKAP, ASCC2, FOXI1, FAM178B, WNT9B, CPO, AHDC1, PPP1R13L, MST1R, CHLSN,
WBP2, ZNF7, PRODH, PAX2, SIGLEC1, RAB3IP, OR1L1, SUN1, HPCAL4, TMC3, ZNF32, SDCCAG8, SMARCD1, OXR1, SUMF1, NRXN1, REG4, SEPTIN9, MSANTD2, COL2A1, ZNF19, PRRC2B, ELMO2, DHRS7C, CCDC190,
RPS6KL1, PTGES3, FBP1, USH1C, SHARPIN, ATP8B2, WNT3, MIGA2, TMEM266, ZNF408, CSF3, MRGPRX2, HLA-DPB1, OR5A1, ITPK1, GYG1, OR6C76, MBTD1, TGM4, IL36G, OR1L8, IKBKG, ZNF416, MAP1B, SH3GLB2,
MARK3, SYCE1L, IL34, SYNE2, CUX2, NBL1, ABCA4, CPA4, NANOS2, ASH2L, ITPRIPL2, LRIT2, OR2V1, AGO3, CX3CL1, TEAD4, DPP3, OR4D10, TGFBR1, NEFH, SPATC1, FGF3, PATZ1, GOLGA4, TAB3,
ZNF16, ACSM2B, HSPA1L, SEC14L5, KANK2, GJB4, ZNF507, NPC2, DCLRE1C, OR51B4, MOSPD3, PPP1R3F, TRDN, LRRFIP1, SNX19, ZKSCAN7, C6orf52, DDAH2, TOR1A, CNNM3, LAPTM5, PCDHGA7, DPM3, ACSL3, SCAF11,
SSTR1, ACTR1B, PDXP, H4C9, RNF183, SNTA1, CRYBA4, H3-4, EPS8L2, CRHBP, IMPDH1, MLXIPL, PIK3R2, DELE1, LYLDT1, CILP, PPIAL4G, SMTN, OR1K1, BCKDHB, MANSC1, SACK1F, H2BC26, UNC5C, GGTLC1,
OAS1, PAK2, TEKT4, ZNF268, PLB1, NNAT, NOXA1, ADAM28, LRRC20, COL1A1, EIF5B, BBLN, DHX35, PXMP2
